# 1,3-beta-D-glucan synthase complex

Organism: Homo sapiens
Source: Enrichr library Jensen COMPARTMENTS
Set type: proteins located in a subcellular compartment
Resource: http://compartments.jensenlab.org/

Genes (12):
CABIN1, IL10, TXN, ZNF875, OGA, CDC42, TLR3, TLR2, GTPBP4, BUB1B, MID2, TIMP2
